Organism: Drosophila melanogaster
Source: Gene Ontology annotations
Aspect: biological process
Evidence codes: HEP high-throughput expression pattern; IDA direct assay; IEA electronic annotation; IEP expression pattern; IMP mutant phenotype; NAS non-traceable author statement; TAS traceable author statement

Genes annotated directly (45):
- Anp (Andropin): involved in, TAS PMID:11869341
- AttC (Attacin-C): involved in, HEP PMID:15556270
- BaraA2 (Baramicin A2): involved in, HEP PMID:15556270
- BomBc1 (Bomanin Bicipital 1): involved in, HEP PMID:15556270
- BomS1 (Bomanin Short 1): involved in, HEP PMID:15556270
- BomS2 (Bomanin Short 2): involved in, HEP PMID:15556270
- BomS3 (Bomanin Short 3): involved in, HEP PMID:15556270
- CecA1 (Cecropin A1): involved in, HEP PMID:15556270
- CecA2 (Cecropin A2): involved in, HEP PMID:15556270
- CG17919 (uncharacterized protein): involved in, HEP PMID:15556270
- CG42853 (uncharacterized protein): involved in, IEA
- Def (Defensin): involved in, HEP PMID:15556270; IDA PMID:19237508
- Diedel (diedel): involved in, IEP PMID:12431377; IMP PMID:30036358
- DptA (Diptericin A): involved in, HEP PMID:15556270; IDA PMID:19046341
- Dro (Drosocin): involved in, HEP PMID:15556270; IDA PMID:19237508
- Drs (Drosomycin): involved in, HEP PMID:15556270; IDA PMID:19237508
- Dso1 (Daisho1): involved in, HEP PMID:15556270
- Dso2 (Daisho2): involved in, HEP PMID:15556270
- foxo (forkhead box, sub-group O): involved in, IMP PMID:17055976; IDA PMID:19237508
- IM18 (Immune induced molecule 18): involved in, HEP PMID:15556270
- IM33 (Immune induced molecule 33): involved in, HEP PMID:15556270
- imd (immune deficiency): involved in, NAS PMID:12530956
- mir-317 (mir-317 stem loop): involved in, IEP PMID:30708026
- Mtk (Metchnikowin): involved in, HEP PMID:15556270; IDA PMID:19237508
- p38b (p38b MAP kinase): involved in, IDA PMID:19748466
- p38c (p38c MAP kinase): involved in, IMP PMID:25254641
- PGRP-LA (Peptidoglycan recognition protein LA): involved in, IDA PMID:19237508
- PGRP-LC (Peptidoglycan recognition protein LC): involved in, IMP PMID:15538387
- PGRP-LF (Peptidoglycan recognition protein LF): involved in, IDA PMID:19237508
- Phk-3 (Pherokine 3): involved in, IEP PMID:12899697
- Rel (Relish): involved in, IDA PMID:19237508
- Sid (Stress induced DNase): involved in, IMP PMID:25083901
- Sp212 (Serine-peptidase 212): involved in, IEP PMID:17650329
- Sr-CI (Scavenger receptor class C, type I): involved in, TAS PMID:11991836
- Thor (thor): involved in, IDA PMID:19237508
- TotA (Turandot A): involved in, IDA PMID:11369236; IEP PMID:11369236; IDA PMID:11409894; IEP PMID:11409894; 4 more
- TotB (Turandot B): involved in, IEP PMID:11409894; IEA
- TotC (Turandot C): involved in, IEP PMID:11409894; IEA
- TotE (Turandot E): involved in, IEP PMID:11409894; IEA
- TotF (Turandot F): involved in, IDA PMID:11409894; IEP PMID:11409894; IEA
- TotM (Turandot M): involved in, IEP PMID:11409894; IEA
- TotX (Turandot X): involved in, IDA PMID:11409894; IEP PMID:11409894; IEA
- TotZ (Turandot Z): involved in, IEP PMID:11409894; IEA
- Vm26Ab (Vitelline membrane 26Ab): involved in, HEP PMID:15556270
- Yp3 (Yolk protein 3): involved in, HEP PMID:15556270

Further genes annotated to more specific terms (206):
18w, akirin, Ance, Ars2, asRNA:CR46018, Atg6, AttA, AttB, AttD, aub, BaraA1, ben, betaCOP, BobA, BomS4, bsk, Camp, CanA1, cathD, CBP, CecB, CecC, CG11159, CG13551, CG13994,
CG14411, CG14722, CG16756, CG16799, CG2247, CG30062, CG30098, CG32706, CG32795, CG3527, CG42359, CG42564, CG42638, CG43055, CG6168, CG6421, CG6426, CG6429, CG7408, CG7798, CG8492, Charon, ClC-b, Coq2, Crag,
CSN8, Cyp6a13, Cyp6a20, Der-2, Diap2, Dif, dome, DPCoAC, DptB, Dredd, drpr, Dscam1, Duox, eater, edin, eff, egr, eIF3f1, Eig71Ea, Eig71Eb, Eig71Ec, Eig71Ed, Eig71Ef, Eig71Eg, Eig71Eh,
Eig71Ei, Eig71Ej, Eig71Ek, EMRE, et, Etl1, Ets21C, Fadd, faf, Fit1, Fuca, gb, Glyp, GNBP-like3, GNBP1, Gprk2, Gr28b, grass, GstO2, Gyc76C, Hat1, HBS1, hep, Hr78, Hsf,
Hsp27, htl, Ide, IKKbeta, insc, Jra, kay, key, Kots, kug, LanB1, lectin-24A, Lectin-galC1, Listericin, lncRNA:CR33942, LUBEL, LysB, LysD, LysE, LysP, LysS, LysX, MED16, MED6, mir-308,
modSP, mtd, Myd88, Myo61F, NimC1, Nos, Nsun5, NUCB1, Nxt1, p38a, Pcmt, PDCD-5, Pebp1, peo, PGRP-LB, PGRP-LD, PGRP-LE, PGRP-SA, PGRP-SB1, PGRP-SB2, PGRP-SC1a, PGRP-SC1b, PGRP-SC2, PGRP-SD, pll,
polyph, POSH, Pp1alpha-96A, PPO1, PPO2, Prosalpha6T, Prx4, psh, Rab14, Rac2, Rala, RluA-2, sax, Sec31, sick, slif, SP2353, Sp7, SPE, SPH93, sphe, sphinx1, sphinx2, spirit, Spn38F,
spz, Src42A, Srpk79D, ssx, St3, Stat92E, Sting, Su(var)2-10, subdued, Tab2, Tak1, Tasp1, Tep2, Tep3, Tl, TM9SF4, Traf4, Traf6, Trpml, tub, tyf, Ubc7, Uev1A, unc-45, upd1,
Vap33, Vps16B, Vps33B, wntD, wun, Wwox

GO term: response to bacterium
Any process that results in a change in state or activity of a cell or an organism (in terms of movement, secretion, enzyme production, gene expression, etc.) as a result of a stimulus from a bacterium.
Identifier: GO:0009617
Synonyms: response to bacteria
Parent terms: is a response to other organism
Child terms with annotated genes: response to molecule of bacterial origin (14); response to symbiotic bacterium (1); defense response to bacterium (220); response to Gram-positive bacterium (4); response to Gram-negative bacterium (7)
